# translation (GO:0006412)

Organism: Caenorhabditis elegans
Source: WormEnrichr library GO Biological Process AutoRIF Predicted zscore
Set type: genes predicted for the term from their co-expression with genes already linked to it

Genes (200):
abce-1, acl-8, acly-2, acs-13, acs-19, acs-4, akap-1, bath-40, bris-1, C01F1.6, C09D4.4, C10G11.6, C14B1.7, cars-1, catp-6, cbd-1, cct-2, cct-3, cct-6, cct-7, cct-8, cdc-48.1, cdc-48.2, ced-3, cept-2,
cey-2, chc-1, chs-1, clh-5, clk-2, clu-1, copb-2, cpb-3, cpg-1, cra-1, csr-1, ctps-1, cye-1, cyld-1, D1044.6, dab-1, dagl-2, dcaf-1, dgk-4, dis-3, dlat-1, dpf-5, ears-1, eat-6, eelo-2,
efr-3, egg-1, egg-2, egl-4, eif-2A, eif-3.B, eif-3.C, erfa-3, F41H10.3, F44E7.4, F45F2.10, F54E12.2, farl-11, fask-1, fcho-1, gdh-1, gex-3, gfat-2, gla-3, gld-4, gldi-2, gls-1, gmps-1, gsy-1, gtbp-1,
gyf-1, hpo-27, hpo-40, hrde-1, hsp-1, hsp-110, hsp-6, hsp-90, hum-1, ilcr-2, ima-2, imb-3, imph-1, inpp-4B, ints-1, ints-2, K04C2.2, K11H3.4, K11H3.8, K12D12.5, kars-1, kdin-1, larp-1, larp-5, let-630,
letm-1, lin-41, lotr-1, luc-7L3, marc-6, mars-1, mask-1, mma-1, mre-11, mrp-4, mrp-7, msh-6, mtm-10, mtm-6, mut-7, nefr-1, nhl-2, nos-3, npp-12, npp-14, npp-7, npp-9, nsf-1, nte-1, par-4,
parp-1, pdzd-8, perm-1, pipp-4P, pitr-1, plk-3, pmr-1, pph-5, ppm-1.A, prg-1, psme-4, ptc-1, ptpn-22, puf-11, puf-3, puf-5, pygl-1, qns-1, R10H10.7, R119.1, rabx-5, rde-1, rde-12, rme-2, rme-8,
rmh-1, rpn-1, rpn-5, rskn-1, rtel-1, sart-3, scav-2, sec-16A.1, sec-31, sel-5, skih-2, slmp-1, sqv-5, T04A8.7, T05H10.1, T11G6.5, T14B4.1, T19B4.5, T21B10.3, T23H2.3, tars-1, tat-5, tbcd-1, tcc-1, tkt-1,
tsn-1, uba-1, ubxn-3, unc-11, usp-4, vacl-14, vbh-1, vha-7, vps-35, vps-54, vps-8, W06E11.1, wago-1, wago-4, wrn-1, xpo-3, Y39A1A.22, Y41D4B.4, Y54G11A.1, Y56A3A.16, Y59A8B.21, Y65A5A.2, ZK688.5, zyg-8, zyg-9
